Organism: Homo sapiens
Source: Enrichr library Rummagene signatures
Set type: gene sets mined from supplementary tables of open-access papers
Resource: https://rummagene.com/

Labelled down (209):
ABRACL, ACOXL, ACR, ADAD2, ADAMTS3, ADCYAP1, ADTRP, AGBL1, AHRR, AIPL1, AKAIN1, ARHGEF28, ARL4D, ARL5C, ASS1, BAALC, BDNF, BHLHE22, BRDT, C1QTNF9, C1QTNF9B, CA12, CACNA2D1, CACNG1, CALB2,
CALHM1, CAP2, CAPN8, CARTPT, CATSPER1, CCIN, CCK, CCKBR, CCL28, CFAP20DC, CGB1, CGB2, CGB3, CGB5, CGB7, CGB8, CHRM1, CHRND, CILP2, CLEC4F, CLEC4G, COL17A1, COL2A1, CPNE4, CRYGD,
CRYM, CYP24A1, CYP26B1, CYP2C18, CYP4F3, DBH, DEFB135, DEPDC1, DGKB, DMGDH, DRGX, ELOVL3, EPDR1, EPHA6, EPHX4, ERFE, ETNPPL, FAM163B, FCN1, FCN2, FER1L6, FOSB, FRMD6, FRMPD2, FRMPD2B,
FSHR, FSTL5, GATD3, GCNT1, GDF10, GFY, GJB6, GPR158, GREM2, GRM1, GSTM1, GSTM5, GUCY1B1, H2BW1, HBE1, HECW1, HIPK4, HKDC1, HPCA, HSPB3, ICAM5, IGFN1, IL12A, IL33, INSL3,
KCNV1, KIF12, KMO, KRT86, LCN15, LHB, LMO7, LRRC3B, LRRC8E, LRTM2, LY6D, LY86, LYZL4, MAS1, MESP2, MLIP, MOS, MRGPRX2, MRGPRX3, MSC, MYOG, NCALD, NEURL3, NEUROD1, NEUROD6,
NEUROG2, NPPA, NPW, NRN1, NUTM2A, NUTM2B, NUTM2D, NUTM2E, NUTM2F, NUTM2G, NWD2, OCA2, ODF1, OR13J1, OVOL2, PAX7, PDE1A, PGC, PHYHIP, PI15, PIK3C2G, PITX3, PLCB1, PPEF1, PRSS35,
PTER, PTGES, PTPN3, QRFPR, RAPSN, RASL11B, RASSF10, RFPL1, RFPL2, RFPL3, RFPL4A, RFPL4AL1, RGS20, RGS4, RHCE, RHD, RHEBL1, RHO, RIIAD1, SAA4, SARDH, SFTPA1, SFTPA2, SH3GL2, SH3RF2,
SLC17A6, SLC26A4, SLC5A12, SLN, SMCO1, SNCB, SNCG, SOSTDC1, SOWAHB, STRA6, SYNGR4, TAC3, TAS2R1, TCERG1L, TDRD5, TERT, TESMIN, TMEM177, TNNI3, TPTE, TPTE2, TRIM72, TTC6, TUBA4A, TWIST1,
UBE2E1, UNC5B, VEPH1, VPREB3, VSIG10L2, WNT10A, WNT7B, WNT8A, ZP3

Set: PMC7457273-13148 2020 916 MOESM5 ESM.xlsx-co-down PSEN2-N FUS-SYMBOL
Study: PMC7457273
